ZFP37 (ZFP37 zinc finger protein)
Homo sapiens, ChEA3 tissue library, retina

Content: genes co-expressed with the factor in samples of this tissue

Co-expressed genes (300):
EFCAB7, METTL14, C9orf72, ZNF189, OSGEPL1, ZNF197, LZTFL1, ZNF214, ZNF879, ZFP2, ZBTB10, ANKRD49, RPL12P30, THAP9, MATR3, ZBED8L, ATF7IP, SF3B1, SENP7, CREB1, ZNF454, RP4-777O23.3, NSD3, SEPSECS, CSRNP3,
ZNF502, SECISBP2, ZNF140, RP11-213G2.3, PPIEL, SSBP2, KMT5B, CXXC4, GTF2I, OGA, ZBTB26, ZSCAN26, PURG, YTHDC1, ZNF721, CCNT2, TTC21B, CCDC174, AASDH, FAM184A, SCRN3, GPM6A, BCLAF1, MAP4K3, TRAPPC11,
ZMYM5, RP4-635E18.9, NAA16, COG3, PDIK1L, ZMYM2, ZFYVE16, GTF2IRD2B, PAPOLG, PMS1, ZNF84, RP11-562I5.1, RFX3, EMSY, RCOR3, FZD3, UBXN7, TRDMT1, MTERF2, SAMTOR, PCDHB3, PHIP, ZKSCAN7, ZNF655, TOP2B,
TTC23L, JMY, EIF4A2, ZFP62, NR2C1, AC125232.1, CAPN7, RP11-3B12.4, ANKRA2, MEIS1, KDM3A, CNOT6L, KLHL7, EPC2, YAE1, MPPED2, AUH, ZNF138, RCHY1, TRMT13, ZNF10, CCT6A3P, CDH12P2, ZBED8, CRBN,
LYSMD1, CETN3, MRPS31P5, ZNF704, MASP2, PGAP1, TDRD6, RSBN1, CCNG2, PROKR1, SNAPC3, GS1-304P7.2, SMARCA5, TNKS, TRIM24, PCF11, PTPRZ1, TTLL7, AKT3, CASD1, AMER2, RPL5P30, PAG1, USPL1, TRIM13,
CRACD, RP11-611L7.2, RP4-665N4.4, UBR5, N4BP2, AKAP7, DCAF16, ZNF654, DPY19L2, BBIP1, LGR4, QTMAN, BTAF1, WDR19, BHLHE22, ARMC8, ING3, MIER3, P2RY1, FAM117B, CAND1, NSUN6, DMTF1, MON2, AGO4,
CDADC1, INTS8, PNISR, SOX4, DCTN4, SLC25A27, ZBTB18, NKTR, RMND5A, CLASP2, CEP290, PCDHB15, ZNF292, KIDINS220, NPY1R, SPAST, GLCCI1, PCM1, PAN3, TADA1, GS1-304P7.1, RBM48, MTF2, MSL2, RBM12B,
PHF20L1, LCORL, STOX2, CGGBP1, MED13L, U2SURP, CHD7, USP47, EPC1, RBAK, ZBTB37, PIK3R1, ZSCAN21, RASGEF1B, ADGRL2, MAPK8, CLHC1, IFT80, VPS54, SLCO5A1, RORB, ANKRD20A2P, WDR33, CREBZF, EIF3EP1,
CDKN2AIP, ZBTB41, REV1, CTAGE3P, ZNF184, C2orf68, NEUROG2, RBBP4, TIA1, SCYL3, LZIC, RLF, MED7, C1QTNF3-AMACR, DHX36, STAG1, C2CD5, NR2C2, BACH2, UBXN4, CPSF6, LHX9, TRMT10B, MED23, BKGD,
ANAPC4, CCDC88A, CARF, ZNF678, ILDR2, FBXO42, ELMOD2, IQCB1, STON1, LCA5, ZNF3, C8orf44, ZNF484, HECTD2, THSD7A, ADGRL3, LEMD1, MAB21L1, ZNF22, CLK1, THAP2, NR1D2, CEP85L, TRIM71, ARL5B,
STXBP5L, ZNF354C, ZNF608, ZNF518B, ZNF518A, LATS1, ACVR2A, RP11-553K23.2, PRDM1, PUM2, FBXO11, TMEM161B, ARB2A, ZNF250, SIRT1, FRYL, RP11-295P9.13, ADGRB3, ZNF638, CYP2C8, KIAA1958, MATCAP2, TRAM1L1, ZNF117, CNTRL,
PGBD4P3, NEUROD4, NSUN7, TET1, RPS4XP16, ZBED5, SRSF12, TMEM218, TFDP2, ZNF251, DENND11, ZSCAN23, NWD2, EPM2AIP1, CBR4, N4BP2L2, CD207, NBEA, ZNF660, NRCAM, PPWD1, FAM76B, PPP1R21, RP11-168A11.4, ZNF596
